positive regulation of hematopoietic stem cell differentiation
Mus musculus, Gene Ontology annotations

Any process that activates or increases the frequency, rate or extent of hematopoietic stem cell differentiation.

Identifier: GO:1902038
Synonyms: positive regulation of haematopoietic stem cell differentiation; positive regulation of haemopoietic stem cell differentiation; positive regulation of hemopoietic stem cell differentiation; up regulation of haematopoietic stem cell differentiation; up regulation of haemopoietic stem cell differentiation; up regulation of hematopoietic stem cell differentiation
Parent terms: is a positive regulation of hematopoietic progenitor cell differentiation; is a regulation of hematopoietic stem cell differentiation; is a positive regulation of stem cell differentiation
Regulates: positively regulates hematopoietic stem cell differentiation
Aspect: biological process
Evidence codes: IMP mutant phenotype

Genes annotated directly (1):
- Foxc1 (forkhead box C1): involved in, IMP PMID:24590069
